Organism: Homo sapiens
Source: Comparative Toxicogenomics Database

Marker or mechanism genes (12):
- TFR2 (transferrin receptor 2): PMID 16935854, 17241880, 21411349, 22383097
- HP (haptoglobin): PMID 16597321
- SLC40A1 (solute carrier family 40 member 1): PMID 16457665, 21411349
- HJV (hemojuvelin BMP co-receptor): PMID 16868025, 17255318, 19252486, 21411349
- SLC11A2 (solute carrier family 11 member 2): PMID 11439223
- CP (ceruloplasmin): PMID 17258727
- HAMP (hepcidin antimicrobial peptide): PMID 16574947, 16627556, 17255318, 19252486, 21411349
- HFE (homeostatic iron regulator): PMID 11050162, 16793930, 17119292, 17236123, 17255318
- AKR1D1 (aldo-keto reductase family 1 member D1): PMID 18624455
- BMP6 (bone morphogenetic protein 6): PMID 19252486, 19252488
- BMP2 (bone morphogenetic protein 2): OMIM 235200
- TNF (tumor necrosis factor): PMID 16793930

Disease: Hemochromatosis
Identifier: MESH:D006432
